Organism: Rattus norvegicus
Source: miEAA, MNDR mature

microRNAs (54):
- rno-miR-879-5p
- rno-miR-3596c
- rno-miR-181a-2-3p
- rno-miR-199a-5p
- rno-miR-770-5p
- rno-miR-27a-3p
- rno-miR-540-5p
- rno-miR-137-3p
- rno-miR-375-3p
- rno-miR-1949
- rno-miR-34a-5p
- rno-miR-139-5p
- rno-miR-34c-5p
- rno-miR-34c-3p
- rno-miR-202-5p
- rno-miR-758-5p
- rno-miR-423-3p
- rno-miR-215
- rno-miR-1912-3p
- rno-miR-361-3p
- rno-miR-144-3p
- rno-miR-324-5p
- rno-miR-10a-5p
- rno-miR-1188-3p
- rno-miR-294
- rno-miR-182
- rno-miR-328a-3p
- rno-miR-183-5p
- rno-miR-345-3p
- rno-miR-365-5p
- rno-miR-134-5p
- rno-miR-666-3p
- rno-miR-199a-3p
- rno-miR-455-3p
- rno-miR-485-5p
- rno-miR-874-3p
- rno-miR-145-3p
- rno-miR-132-3p
- rno-miR-23a-3p
- rno-miR-127-5p
- rno-let-7c-1-3p
- rno-miR-331-3p
- rno-miR-873-5p
- rno-miR-352
- rno-miR-21-5p
- rno-miR-493-3p
- rno-miR-142-5p
- rno-miR-374-3p
- rno-miR-325-5p
- rno-miR-466d
- rno-miR-146a-5p
- rno-miR-296-5p
- rno-miR-542-3p
- rno-miR-450a-5p

microRNA set: Temporal lobe epilepsy
